GO term: detection of stimulus involved in sensory perception
Species: Canis lupus familiaris
Database: Gene Ontology annotations
Description: The series of events involved in sensory perception in which a sensory stimulus is received and converted into a molecular signal.
Identifier: GO:0050906
Synonyms: sensory detection of stimulus; sensory perception, sensory transduction of stimulus; sensory perception, stimulus detection; sensory transduction
Parent terms: is a detection of stimulus; part of sensory perception
Child terms with annotated genes: detection of chemical stimulus involved in sensory perception (768); detection of temperature stimulus involved in sensory perception (8); detection of light stimulus involved in sensory perception (14); detection of mechanical stimulus involved in sensory perception (14)
Aspect: biological process
Further genes annotated only to more specific terms: 798
Evidence codes: IEA electronic annotation

Genes annotated directly (2):
- PPEF1 (protein phosphatase with EF-hand domain 1): involved in, IEA
- PPEF2 (protein phosphatase with EF-hand domain 2): involved in, IEA
